Organism: Homo sapiens
Source: miEAA, miRPathDB GO Biological process mature

microRNAs (25):
- hsa-miR-106b-5p
- hsa-miR-203a-3p
- hsa-miR-30e-3p
- hsa-miR-3606-3p
- hsa-miR-193a-3p
- hsa-miR-148a-3p
- hsa-miR-30a-5p
- hsa-miR-29b-3p
- hsa-miR-34a-5p
- hsa-miR-21-5p
- hsa-miR-181b-5p
- hsa-miR-29a-3p
- hsa-miR-205-5p
- hsa-miR-92a-3p
- hsa-miR-33b-5p
- hsa-miR-214-3p
- hsa-miR-27a-3p
- hsa-miR-125b-5p
- hsa-miR-223-3p
- hsa-miR-125a-5p
- hsa-miR-513c-3p
- hsa-miR-513a-3p
- hsa-miR-181a-5p
- hsa-miR-15a-5p
- hsa-miR-30a-3p

microRNA set: regulation of membrane permeability
